# Liver-L2-Proliferating T/NK

Organism: Homo sapiens
Source: Enrichr library Azimuth 2023
Set type: marker genes of a cell type
Resource: https://azimuth.hubmapconsortium.org/

Genes (9):
- STMN1 (stathmin 1)
- TUBB (tubulin beta class I)
- UBE2C (ubiquitin conjugating enzyme E2 C)
- RRM2 (ribonucleotide reductase regulatory subunit M2)
- TOP2A (DNA topoisomerase II alpha)
- PCNA (proliferating cell nuclear antigen)
- HMGB2 (high mobility group box 2)
- H2AZ1 (H2A.Z variant histone 1)
- MKI67 (marker of proliferation Ki-67)
